# histone H3K9me2 methyltransferase activity

Organism: Xenopus tropicalis
Source: Gene Ontology annotations
Aspect: molecular function
Evidence codes: IEA electronic annotation

Catalysis of the reaction: N6,N6-dimethyl-L-lysyl9-[histone H3] + S-adenosyl-L-methionine = H+ + N6,N6,N6-trimethyl-L-lysyl9-[histone H3] + S-adenosyl-L-homocysteine. This reaction is the addition of a single methyl group to the dimethylated lysine residue at position 9 of histone H3, producing histone H3K9me3.

Genes annotated directly (3):
- setdb1 (SET domain bifurcated 1): enables, IEA
- setdb2 (SET domain bifurcated 2): enables, IEA
- suv39h2 (suppressor of variegation 3-9 homolog 2): enables, IEA

Identifier: GO:0140947
Synonyms: histone dimethyl-lysine(H3K9) N-methyltransferase activity (H3-K9 specific); histone H3K9me2 methylase activity
Parent terms: is a histone H3K9 methyltransferase activity
